# axonemal central pair projection

Organism: Rattus norvegicus
Source: Gene Ontology annotations
Aspect: cellular component
Evidence codes: IEA electronic annotation; ISO sequence orthology

Part of the 9+2 axoneme, that occurs in most motile cilia, consisting of the projections off of the central pair of single microtubules.

Genes annotated directly (1):
- Hydin (Hydin, axonemal central pair apparatus protein): located in, IEA; ISO

Identifier: GO:1990718
Parent terms: is a cellular anatomical structure; part of axonemal central apparatus
